# ascc1

Organism: Homo sapiens
Source: Harmonizome dataset GeneRIF Biological Term Annotations
Set type: biological term
Association: gene-biological term associations from literature-supported statements describing functions of genes
Measurement: association by literature curation

activating signal cointegrator 1 complex subunit 1. This gene encodes a subunit of the activating signal cointegrator 1 (ASC-1) complex. The ASC-1 complex is a transcriptional coactivator that plays an important role in gene transactivation by multiple transcription factors including activating protein 1 (AP-1), nuclear factor kappa-B (NF-kB) and serum response factor (SRF). The encoded protein contains an N-terminal KH-type RNA-binding motif which is required for AP-1 transactivation by the ASC-1 complex. Mutations in this gene are associated with Barrett esophagus and esophageal adenocarcinoma. Alternatively spliced transcripts encoding multiple isoforms have been observed for this gene. [provided by RefSeq, Dec 2011] (NCBI Entrez Gene Database, 51008)

Genes (2):
ASCC1, CTHRC1
